# abnormal cell cycle arrest in mitotic prophase

Organism: Schizosaccharomyces pombe
Source: PomBase single-locus phenotype annotations

A cellular process phenotype in which progression through the mitotic cell cycle is arrested in prophase under conditions where arrest does not normally occur.

Genes whose perturbation gives this phenotype (1):
- nda3 (beta-1 tubulin): nda3-KM311 (amino_acid_mutation, Not assayed or wild type, microscopy) PMID:10418128

Identifier: FYPO:0003145
Synonyms: abnormal cell cycle arrest in mitotic prophase during vegetative growth; abnormal cell cycle arrest in prophase during mitotic cell cycle; abnormal mitotic cell cycle arrest in prophase
Parent terms: is a abnormal cell cycle arrest in mitotic M phase
